Organism: Mus musculus (genes given as human orthologs)
Source: Harmonizome dataset Allen Brain Atlas Adult Mouse Brain Tissue Gene Expression Profiles
Set type: tissue
Association: gene-tissue associations by differential expression of gene across tissues
Measurement: gene expression by in situ hybridization

High expression (349):
CHRNB1, STAB2, HOXB5, LOC100129361, SLC6A16, MRPS6, CLEC1A, URGCP, SH2D4A, OLR1, ZNF827, DYTN, ASAH1, SAT2, ZIC3, MGRN1, TAF15, GPX5, ING1, USP31, HOXA5, ANGPTL6, COPS7A, HOXA2, CIMIP2B,
TSC1, ANKRD60, FOXI2, TAAR9, SPZ1, MIER3, HOXC6, PAX4, PIGQ, ATG14, CAMTA1, LASP1, TBC1D5, F2RL2, CNDP2, LSP1, CHID1, RUSF1, SNRPA1, GPER1, IGFBP3, TM2D1, CBY2, LIG1, IL12RB1,
RNF103, GGN, STK4, TIMM17A, PLIN2, RNF168, CREB3L2, TAS2R46, XPO5, PGAP3, WNT16, CDK10, EBF3, HELB, TMCO5A, LEPROT, ADAM32, SPATA22, CLN8, GFUS, DNAJC9, FZR1, HIF1A, RMDN3, TGFBR3,
SKA1, NYNRIN, DNTTIP2, NDRG2, IFT74, CD177, UBAC1, PTPN7, TAS2R38, OR52J3, PAX7, STAT5A, F11, TOR1AIP1, PKD1L3, VRTN, JAK3, HOXC4, EHD4, DNTTIP1, SMARCA2, APOA5, ZKSCAN2, OLIG3, FYTTD1,
WFIKKN1, KCNA7, SST, TLR5, MED30, ALDH1A2, XPNPEP2, RNF215, AK8, FOXO4, INTS11, POGLUT1, VPS35L, MSGN1, GIMAP6, EBF1, ITPKB, MICAL2, KLF1, TMT1A, C1orf146, MVD, GSTO1, TCAF2, SUPT16H,
SLC35A5, DDX17, P2RX2, PAX8, MTUS2, FBXO7, TOPORS, CTSK, CACUL1, ATP13A2, CST3, ATP9A, FAAP20, PNCK, ABCA9, ERICH6, PSMF1, KMT2A, PHKG1, DPP9, H2AZ1, DYNLT2B, NDUFS1, CCR2, ATXN2,
ZNF251, HOXB6, CCDC82, NMU, SALL3, NUB1, HELT, HOXC5, KAT5, IL17D, XIAP, ZKSCAN1, ASB2, MPHOSPH8, MRTO4, MPP1, TMEM225, BIVM, ZBTB7C, MYBL1, UBXN7, ACBD4, MAPRE3, MFSD2B, TYW3,
GLIPR2, SACK1A, LRRC34, GHR, DDX27, SH2D1B, SLC39A6, TCIRG1, TBCB, LHFPL3, CYP2R1, SMARCAL1, CTSB, GPBP1L1, MRRF, STK36, MPZ, AKR1C4, TXN, PKN3, RGS10, ACHE, PRKAR1A, NUS1, PYGO2,
CUL4B, PHF6, OR13D1, PCDHB2, AP2A1, PRR32, ST8SIA4, GIGYF1, KLHDC2, CFAP36, F11R, ZNHIT6, LIAT1, AHSG, CRISPLD2, PBRM1, IL36B, MAP4K4, TTC33, TRIM2, ETV3, TMEM252, KIAA2013, FGL1, ARHGAP9,
CBLIF, ELAVL1, HUS1, PFKFB3, PHGDH, UQCRFS1, PSMD7, EP300, ABCB8, RNF4, NUDT18, HOXB2, ASB12, MZT1, IL21, ADAMTS5, HYLS1, KRT81, USP33, YWHAZ, GEMIN5, SMIM23, PLK3, WDR70, UPP1,
TSPO, CYP4A22, HOXC9, PAIP2, VDAC1, JAG2, SLC34A1, ZNF846, LINGO4, RACK1, PGPEP1, SUCNR1, OSBPL1A, TTC34, ABCA5, RNF157, NUP98, MYPOP, ART5, SLC35H1, HOXB3, NPR3, SYNGR4, KYAT3, CAPN5,
FKTN, H3C8, DCHS1, B2M, TSHZ1, DESI2, ZBTB49, ARHGEF10L, BHMT2, UBL4A, PIK3C3, C2CD4A, UPF3A, TBX6, PSME2, SLC25A10, UBA1, A4GALT, OR51E1, CEP70, AK3, SCOC, MTA3, PTPN9, CPN2,
OR51T1, CA13, NLRP10, DHX37, WDR89, SPATC1L, PSEN1, GAS2, TIE1, TMEM171, PIGT, DAO, ADAM7, IPMK, HDAC2, NOL8, UACA, NDUFA8, HABP4, TMED5, CDC42BPB, WFDC9, MYF5, LEPROTL1, SHC4,
GORASP2, RGN, ANKRD61, EMC8, ZBTB40, PGPEP1L, ABCC9, ACSL3, KMT2B, SLC27A2, DDX56, VWA5B2, CTDP1, TIMM8B, LRRC8E, TMEM43, FAM174A, UQCC6, PHAX, PHOX2A, ITPR2, DRAXIN, PPHLN1, TINAG

Low expression (382):
FAM180A AIRIM EXOSC7 SSR3 SNTG2 SETD4 ZNF410 GUF1 FAM110A MYG1 USE1 HBS1L FGF16 HOMER2 UPB1 VTI1B RAB24 ST6GAL2 TRAFD1 SSU72 CDPF1 C11orf96 CDC42EP2 WDR5 DYNC1LI1
SLC30A8 SLC44A5 RNASEK TBC1D13 TBCK CORT ABHD16A GJB4 NPEPPS NEXN ATAD1 PRR12 LIF CA4 INCA1 EFCAB5 OR52B2 ZNF296 KANSL1 SLC35F4 TRMT10C OR10P1 FBXO45 FABP1 CNGA2
SLC38A7 PRR23A FGF3 TMBIM6 USP46 LDHC PRSS45P OVCH2 PKM DNAJB11 BACE2 GMEB1 LIX1 TMCO6 WWP2 SRPK3 TRPT1 SPRED1 COMT EIF2S1 LRAT GAL3ST1 FLAD1 ZNF169 CERT1
SLC41A2 ARMCX2 FMO2 MIS12 EDAR SMC5 CPA3 UNC45A FANCI DTX2 GPS1 KBTBD4 CNOT1 MTERF4 KTI12 ZMYND11 TGFBR1 AGER CYC1 PAFAH1B2 RPUSD1 DHX30 TMEM40 MICAL2 PTGER2
RCHY1 ERN1 TRIM47 VMA22 FKBP3 UBE2H IRAK1BP1 TUBG2 VPS26A HRAS SGCE BLK BBS4 NUP88 DNAJC10 ELF2 BORCS5 PANK1 B3GALNT1 ERGIC1 NRAP PEX3 SUPT5H ATG13 IL4
PRKCZ PLPPR5 DDB2 GAMT TGIF2 MIEF2 ENOX1 SLC39A2 LMBR1 DCAF12 COG2 POGLUT2 PRKRIP1 ROPN1L NXT1 MPDU1 CYBB MACIR SELENOW MCRIP1 EIF5A EBP RPS21 CHAF1B SELENOK
IL18BP TXNRD2 RGR RFC3 PLA2G1B MYNN SPCS1 ATP1B1 BROX SMAD9 SENP6 PYY CCDC17 B3GNT7 AKAP10 TMEM200A MTFR1L HOOK2 APOB ARID1B YPEL1 TRPS1 CHMP7 BTBD6 HERC1
DNAJC15 R3HDM2 SLC6A3 SLC7A7 LRRTM4 FBXO8 PROKR1 SECTM1 RC3H1 HSD17B10 PDE8B BTG2 GATA6 TRIT1 NHLRC2 SERBP1 ERC2 MRPS16 BRMS1L ORC5 MED29 ACTG1 NFU1 PUM1 RANBP9
KDM5B RRP7A SEC13 COMMD3 WDR45B DGKG MRPS31 GRAMD1A LMBRD1 REEP3 NCK2 EGFL7 BTG3 PECR ARHGAP28 DR1 TBC1D32 THOC3 TNFRSF17 RNF180 SCP2D1 DDX24 ECT2 MAU2 CYP3A5
USP16 PLIN5 ERP44 IVNS1ABP TMEM183A C17orf58 TYROBP DHFR TNFSF15 FERMT2 PCDHA7 GABRB2 NTSR2 CDCA7 DOLPP1 SFSWAP DUSP19 ADAMTS15 ZBTB2 KCNK10 HNRNPDL FHIP2B NSF SOX18 EHHADH
UCP1 ZNF644 FCRLA DLG3 RPL11 GNAT2 NLE1 ARCN1 METAP1D RPTN MLYCD UBE2A FANK1 TMEM121 PIERCE2 CRY2 DIS3L2 SETX ITIH1 RPL13 CYP11A1 LTF CACNG1 ISCA1 ADIPOQ
CHSY1 REXO2 BANK1 ASB1 NME7 ST18 FCER1A PHLDA1 MYO15A ERCC8 TUBGCP5 SH3RF2 ATP6V0D1 CILK1 LLGL2 VANGL1 FRAT1 SUCO SHROOM1 SYDE2 NUDC AHRR METTL8 SEMA4A HOOK1
FMC1 TLE3 CHAC2 AAMP CBR4 MTMR9 BCL2L13 WDR48 EPM2AIP1 SUGP2 PXDN TBC1D8 ZNF648 RNASE2 ANGEL2 SPINK1 PHF23 ATP11B BAP1 CSNK1E HSD17B6 ALDH18A1 EXOC4 HYCC1 CREB3
FABP3 CIDEA ATXN7L1 FIS1 GIPC1 GRN KRT36 CD247 CCDC175 RAG2 UBE2M N4BP2L2 CDH4 PLEKHO2 RTN1 EEF1G BEX1 PDC RIC8B YJU2 DNAJC4 ACAD10 FKBP1A DYM SLC15A2
SMPD4 RPL22 BOD1 ZNF777 CFP CR2 PUSL1 GNB1 MSRB1 NFKBIZ MED27 SAP30BP ZNF180 SENP2 GCNT1 KATNAL1 PIWIL2 CCNL1 CNKSR2 MOSMO NR3C1 POLB CLSTN3 ZBTB14 ZDHHC4
MRPL48 HEMGN LSM14A DAB1 FAM135A IL2RA RNF121

Gene list: r9 part of the vestibular column
